# Thyroid Cancer

Organism: Homo sapiens
Source: Enrichr library Enrichr Users Contributed Lists 2020
Set type: gene lists contributed by users
Resource: https://maayanlab.cloud/Enrichr

Genes (28):
ANLN ASPM BUB1 BUB1B CCNB2 CDK1 CDKN3 CENPF CENPK CEP55 CKS2 DLGAP5 DTL EZH2 FANCI HMMR KIF11 MAD2L1 MELK NDC80 NEK2 NUSAP1 PBK RRM2 TOP2A
TYMS UBE2C UBE2T
